Gene set: Hormone Transport (GO:0009914)
Species: Homo sapiens
Database: Enrichr library GO Biological Process 2026
Set type: genes annotated to a Gene Ontology biological process
Resource: http://www.geneontology.org/

Genes (12):
- SLC16A2 (solute carrier family 16 member 2)
- SLC7A5 (solute carrier family 7 member 5)
- FFAR4 (free fatty acid receptor 4)
- SLCO1C1 (solute carrier organic anion transporter family member 1C1)
- OXT (oxytocin/neurophysin I prepropeptide)
- SLC7A8 (solute carrier family 7 member 8)
- SLC3A2 (solute carrier family 3 member 2)
- AVP (arginine vasopressin)
- CRYM (crystallin mu)
- SLC16A10 (solute carrier family 16 member 10)
- SERPINA7 (serpin family A member 7)
- SLC22A9 (solute carrier family 22 member 9)
